# ZBTB32

Organism: Homo sapiens
Source: Harmonizome dataset Pathway Commons Protein-Protein Interactions
Set type: interacting protein
Association: protein-protein associations from low-throughput or high-throughput protein-protein interaction data
Measurement: association by data aggregation

zinc finger and BTB domain containing 32.  (NCBI Entrez Gene Database, 27033)

Genes (22):
AR, ATXN1, CFAP206, ELF2, FANCC, FANCD2, FANCI, FMOD, GATA2, HOXA1, HOXD4, MVP, PITX1, PRKAB2, RHOXF2, RPS27A, TXNIP, UBA52, UBB, UBC, ZBTB16, ZNF490

Link: http://www.ncbi.nlm.nih.gov/gene/27033
